Abnormal Megakaryocyte Morphology
Homo sapiens, Harmonizome dataset DisGeNET Gene-Disease Associations

any structural anomaly of a giant cell 50 to 100 micron in diameter, with a greatly lobulated nucleus, found in the bone marrow; mature blood platelets are released from its cytoplasm (Mammalian Phenotype Ontology, MP_0002417)

Link: https://www.disgenet.org/browser/0/1/0/C4023026
Set type: disease
Association: gene-disease associations curated from genetic association studies
Measurement: genetic association by data aggregation from genome-wide association and other genetic association studies

Genes (10):
- CALR (calreticulin)
- GATA1 (GATA binding protein 1)
- GP1BA (glycoprotein Ib platelet subunit alpha)
- GP1BB (glycoprotein Ib platelet subunit beta)
- GP9 (glycoprotein IX platelet)
- JAK2 (Janus kinase 2)
- MPL (MPL proto-oncogene, thrombopoietin receptor)
- RPS14 (ribosomal protein S14)
- SLC35A1 (solute carrier family 35 member A1)
- TET2 (tet methylcytosine dioxygenase 2)
